Set: abnormality of the scalp
Species: Homo sapiens
Database: Harmonizome dataset HPO Gene-Disease Associations
Description: Abnormality of the scalp. (Human Phenotype Ontology, HP_0001965)
Link: http://compbio.charite.de/hpoweb/showterm?id=HP:0001965
Set type: phenotype
Association: gene-phenotype associations by mapping disease genes to disease phenotypes
Measurement: association by data aggregation

Genes (118):
A2ML1, ABCC9, ACTB, ACTG1, ALDOA, ALX3, ANKRD11, ANTXR1, ARID1A, ARX, ASXL1, AXIN2, B3GALT6, B3GAT3, B4GALT7, BRAF, CDH3, CHRNG, COL3A1, CREBBP, DOCK6, DOCK7, DSC3, EFNB1, EPHX1,
FGD1, FGFR2, FGFR3, FIG4, FRAS1, FREM2, GDF3, GDF6, GJB2, GNE, GRIP1, HDAC8, HNF1B, HPGD, HSPG2, IRX5, KAT6B, KCNJ8, KRAS, KRT14, KRT17, LETM1, LHX1, LIG4, LMNA,
LPAR6, LRP2, LRP5, LRPPRC, MAN2B1, MAP2K1, MAP2K2, MBTPS2, MEOX1, MID1, NBN, NECTIN4, NELFA, NF1, NIPBL, NOP10, NOTCH2, NRAS, NSD1, NSD2, NSUN2, PCNT, PEPD, PEX19, PHF8,
PLEC, POLR1C, POLR1D, PTDSS1, PTPN11, RAB18, RAB3GAP1, RAB3GAP2, RAD21, RAF1, RIT1, RNU4ATAC, SAT1, SHOC2, SLC12A6, SLC39A4, SLCO2A1, SMARCA2, SMARCA4, SMC1A, SMC3, SOS1, SPINK5, SPRED1, SRCAP,
TBC1D20, TBX6, TCF12, TCOF1, TECPR2, TFAP2A, THOC6, TMCO1, TP63, TSC1, TWIST1, UBE2A, UBR1, VPS13B, WASHC5, WNT10A, ZC4H2, ZDHHC15
